Factor: PRMT6 (protein arginine methyltransferase 6)
Species: Homo sapiens
Database: ChIP-Atlas target genes
Method: ChIP-seq peaks within 1 kb of the transcription start site, averaged over public experiments; at most 1,000 genes are listed

Genes ranked by mean peak score (63):
MTRNR2L8, MTRNR2L2, RGPD2, RGPD1, WDR81, HIF1A, VMAC, NDUFA11, CIC, TMEM87B, SPATC1L, PCNX3, ELL, RNF5, AGPAT1, KMT5C, KPNB1, KAT6B, ETV5, AP2A1, MAP3K3, RRM2B, SNAPC1, ASMTL, NAPA,
CNOT3, HDGFL2, OARD1, NFYA, TMEM141, FARP2, TEDC1, RUMY3, SRGAP2B, RUMY4, TSEN34, MBOAT7, SIN3A, ITGB2, TOMM40, SRGAP2, MDC1, RUMY1, CARM1, CCDC9, GATAD2A, SF1, RRAS, HNRNPL, RPS11,
KHSRP, CYTH2, WDFY2, GNAI2, SIVA1, DOP1B, CD82, NAA80, HYAL3, SETD5, GUK1, GPSM3, TP53
